# HSP90B1

Organism: Homo sapiens
Source: miEAA, NPInter mature

microRNAs (60):
- hsa-miR-513a-3p
- hsa-miR-152-3p
- hsa-miR-206
- hsa-miR-548c-3p
- hsa-miR-1-3p
- hsa-miR-10a-3p
- hsa-miR-1909-3p
- hsa-miR-3154
- hsa-miR-411-3p
- hsa-miR-148b-3p
- hsa-miR-3065-3p
- hsa-miR-188-3p
- hsa-miR-29a-5p
- hsa-miR-1305
- hsa-miR-33a-3p
- hsa-miR-613
- hsa-miR-2053
- hsa-miR-548d-3p
- hsa-miR-532-3p
- hsa-miR-23b-3p
- hsa-miR-1914-3p
- hsa-miR-380-3p
- hsa-miR-4286
- hsa-miR-629-3p
- hsa-miR-522-3p
- hsa-miR-224-3p
- hsa-miR-1272
- hsa-miR-582-3p
- hsa-miR-3171
- hsa-miR-526b-3p
- hsa-miR-4272
- hsa-miR-4278
- hsa-miR-664a-3p
- hsa-miR-593-3p
- hsa-miR-23c
- hsa-miR-148a-3p
- hsa-miR-3125
- hsa-miR-4301
- hsa-miR-3153
- hsa-miR-3179
- hsa-miR-580-3p
- hsa-miR-186-3p
- hsa-miR-409-3p
- hsa-miR-1224-3p
- hsa-miR-23a-3p
- hsa-miR-548x-3p
- hsa-miR-29b-2-5p
- hsa-miR-3175
- hsa-miR-433-3p
- hsa-miR-296-3p
- hsa-miR-4270
- hsa-miR-122-3p
- hsa-miR-150-3p
- hsa-miR-338-3p
- hsa-miR-4282
- hsa-miR-1206
- hsa-miR-379-3p
- hsa-miR-130a-3p
- hsa-miR-652-3p
- hsa-miR-642a-5p
